Organism: Mus musculus
Source: PathWhiz, Enrichment Map gene sets
Note: members projected from human orthologs

Genes (28):
Dld, Hmgcl, Acadsb, Bcat1, Mccc1, Mccc2, Hibch, Ivd, Aldh2, Aox1, Hibadh, Echs1, Pcca, Hsd17b10, Bckdhb, Aldh6a1, Acadm, Hmgcs2, Abat, Oxct1, Pccb, Acad8, Acads, Auh, Acaa2,
Acat1, Dbt, Bckdha

Pathway: 3-Hydroxy-3-methylglutaryl-CoA Lyase Deficiency
Identifier: PW000063
